Organism: Homo sapiens
Source: ChEA3, Enrichr query co-occurrence library
Content: the 300 genes that most often appear with the factor in gene lists submitted for enrichment analysis

Co-occurring genes (298):
NCOA3, HHAT, CHD6, LCOR, PXDN, PDPK1, EGR1, HOOK2, TRAF3, TET3, BHLHE40, TET2, TNRC6B, DUSP12, DPYSL2, DDIT4, LRIG1, CTDSP2, AGO2, RORA, BTG2, IGF1R, DNMT3A, TXNIP, NFAT5,
CPEB4, HECA, FEM1C, ITM2C, IRS2, PKN1, ATXN1, MELTF, BACH2, FOXO3, CREBRF, KLHL24, ARID1A, CHD9, ZFHX3, NFIA, MXD1, PIK3R1, ARID5B, SMAD7, JARID2, ARRDC3, SLC2A3, SLC6A6, CELF2,
TP53INP1, CPEB2, MAP3K1, ZMIZ1, EFNA2, SLC38A2, BCL6, QSER1, HOOK1, TEAD1, ZBTB10, LPP, SPRED1, SRCAP, VEGFA, CDK6, NUFIP2, ZMAT3, MCL1, CHD7, SGK1, KDM6B, MED13L, KDM5B, CUX1,
ZFP36L1, SH3PXD2A, INO80D, PIGU, AFF4, NR3C1, YOD1, FOXO1, RNF38, CELSR1, JMJD1C, CCND2, NFIB, HOOK3, KLF6, SMIM29, PTEN, YPEL2, TAOK1, FOSL2, DLEC1, RREB1, BAZ2A, GSE1, BCL2L11,
UBN2, DICER1, ABCA1, CDKN1A, GNPDA1, LONP1, FOXP1, MYLIP, AHNAK, LAMC1, DIP2B, BMPR2, TBL1XR1, PFKFB3, NOTCH2, KLF9, PLAGL2, TANC2, TNS1, FNDC3B, MLF2, FLNB, KDM7A, HBP1, NLRP6,
RFX7, AURKB, RICTOR, NRIP1, SGK3, BAZ2B, SESTD1, KLF3, FOS, POU2F1, ITPR1, IRF2BP2, TET1, DDR2, FOXK1, NOTCH1, CBL, MED13, TRPS1, TRIB1, SERPINB8, CCNG2, ZSWIM6, KLF4, JUN,
KMT2C, MYO5A, DUSP6, NR1D2, NEDD4L, PAG1, SORT1, ABHD2, CCNT2, CSRNP1, ZFP36L2, COLEC11, KIF1B, HIVEP2, ADNP, ZC3H12C, PTP4A3, FOXN2, SNX33, TSC22D3, ABL2, TSC22D2, ZBTB43, ARHGAP32, CEMIP2,
KMT2A, PTPRJ, NAV1, ENAH, ETS1, ARID2, MEF2D, RASSF2, LPAR1, KLF13, SSH2, MAFG, TMEM245, CREB5, SMAD3, HELZ, SLC12A2, ATP2B4, NRP1, E2F3, JMY, TCF7L2, MRTFA, DMTF1, BRIP1,
NFIX, AKAP12, CXCR4, WDFY3, TNRC18, TNPO1, NFIL3, FCHO2, SP1, DCP2, TACC1, SORL1, PDE4D, DUSP5, ZMYM2, RERE, PLAG1, AGO4, B3GNT2, VCAN, CPEB3, ARID3A, N4BP1, MIB1, NCOR2,
MDM4, MBNL1, HOMER2, FARP1, TLE4, MLXIP, CHST15, DYRK2, GRB10, TSC22D1, SPEN, EFNB2, SOX4, ANKRD12, TGFBR1, NFIC, FBXW7, FZD9, MSI2, DST, UGCG, RYBP, RAB8B, GADD45B, HYCC2,
PTCH1, PLPPR3, PMEPA1, WDR26, LPGAT1, STRBP, SULF2, CITED2, SOCS2, RCOR1, RFX3, PRKCB, ZCCHC2, CEBPB, TGFBR2, ENC1, TFRC, CBFA2T3, SIK1, TIMP2, BCL2, MEGF9, FNIP1, ASAP1, MIDEAS,
SLC39A10, HNRNPU, RBPJ, CNOT6L, KCTD12, FHIP2A, RAPH1, ZEB2, RHOB, PRKCSH, FOXN3, FAM117B, PHIP, MIER3, TGIF1, ZBTB44, JUNB, TNFAIP3, HIC2, GADD45A, ID2, BRWD1, RAB11FIP1

Transcription factor: ZBTB34 (zinc finger and BTB domain containing 34)
